Organism: Homo sapiens
Source: miEAA, miRTarBase mature

microRNAs (26):
hsa-miR-122b-5p, hsa-miR-1324, hsa-miR-181a-5p, hsa-miR-181b-5p, hsa-miR-181c-5p, hsa-miR-181d-5p, hsa-miR-200b-3p, hsa-miR-200c-3p, hsa-miR-205-5p, hsa-miR-429, hsa-miR-4448, hsa-miR-452-5p, hsa-miR-4676-3p, hsa-miR-483-3p, hsa-miR-5003-5p, hsa-miR-548a-3p, hsa-miR-548ar-3p, hsa-miR-548az-3p, hsa-miR-548e-3p, hsa-miR-548f-3p, hsa-miR-549a-3p, hsa-miR-5582-3p, hsa-miR-6740-5p, hsa-miR-769-5p, hsa-miR-8485,
hsa-miR-892c-3p

microRNA set: GOT1
